Gene list: PMC10330983-ab-22-0432-Supplementary-Table-10.pdf-48-ERBB4 ERBB4
Species: Homo sapiens
Database: Enrichr library Rummagene kinases
Study: PMC10330983
Set type: gene sets mined from supplementary tables of open-access papers
Resource: https://rummagene.com/

Genes (10):
ERBB4, ERC2, ERCC8, ERICH3, ESR1, ETS1, EXOSC10, EXT1, FAM171A1, FAM171B
